Organism: Homo sapiens
Source: GTRD 20.06 (part 9 of 9)
Method: at least one ChIP-seq meta-cluster of the factor in the promoter, -1000 to +100 bp from the transcription start site

Bound genes, continued:
LINC02401, KDM4D, ENSG00000255239, BIN3, RUBCN, ANKRD6, AC005005.4, GPCPD1, DOCK7-DT, HES6, RNU7-48P, ASPRV1, RTF2, ZNF184, ZDHHC11, HAUS5-DT, PLOD1, NSDHL, RPL32, LYRM1, NPL, GGNBP2, KATNB1, CLDND2, ENSG00000243810,
TEX41, CBLIF, ENSG00000213962, ACAP2, SMIM35, PCNX2, LINC01694, AC008164.1, NDUFB2, DDAH1, AL512604.3, ERLEC1, RNU2-52P, BRSK2, ENSG00000279093, ENSG00000277583, DRAP1, LOC124906144, PURG, AC026785.3, AC027277.2, LINC00385, ENSG00000279598, ENSG00000283352, NKX1-2,
PMAIP1, EFHC1, LINC01016, MAFTRR, RN7SKP273, NIPA2, MCM5, IL13, FAM151B, MIR6827, SNW1, ATAD3A, TRBV20OR9-2, THAP9, POLR2F-AS1, AC127459.1, ASF1B, VSTM4, RN7SKP19, ENSG00000276058, ZNF891, IPO7, GPR132, AC106028.2, AL035252.3,
ENSG00000228933, IGHD2-15, SPAG9, LINC00383, IDS, ENSG00000253232, CYCS, SPATA6L, CXorf66, LINC01018, MSI1, MIER3, LINC-PINT, SOX10, AKAP10, RPL23AP77, RTCB, LINC01252, ENSG00000253552, TAFA1, AOPEP, SLC39A8, ENSG00000215838, ENSG00000250195, ZNF575,
MBD3L1, PPP1R3C, SH2D7, ENSG00000259799, TOR4A, PRSS2, NPC1, ENSG00000261761, USF2, LRRC47, RBISP6, ADCY4, GRIPAP1, TFEC, UBE2Q1, MTND4LP23, ARPP21, SBF2, BCR, PSMG4, CLEC19A, SUPT3H, NOP56, DPP9-AS1, ISYNA1,
AC103724.3, SLC29A1, CLCNKB, DHX32, GPBP1, RNU1-62P, MIR4449, LINC02665, SRGN, INSYN2B, RAB9A, ENSG00000259346, CYP24A1, MYH15, MEIS3, AL121902.1, FNDC3B, SYNGR3, SACK1D, CACNA1A, KMT2A, ENSG00000259088, ATAD5, AC007996.1, TICAM2,
CENPH, IHH, LDHB, TMC2, HIVEP3, ZNF248, ODC1, KLHL22, ZNF541, CAVIN3, ENSG00000253677, ENSG00000251066, AP000547.3, TEX261, CLASP1, SEC61A2, DHX16, UCP2, ENSG00000228507, TYW3, PGAM1, EXD3, DSG2, RNU6-128P, HCG11,
ENSG00000235338, TRMT2B, SNHG17, KRTAP10-3, RPL5P11, TOM1L2, GP1BB, ENSG00000223890, EIF3B, SCAMP4, UTRN, ANKHD1-DT, CTNNBL1, PCDHGB7, SETMAR, RHOQ, RUVBL1-AS1, BICDL2, LINC00836, NAV2, SLC25A36, BTD, DIS3, ENSG00000283525, AC099811.5,
AL513285.1, LOC102546299, SNAP29, MROH5, HNRNPH2, SLC34A1, ENSG00000255221, SCARNA22, IGLV1-51, LINC01696, VANGL1, P4HA1, ZNF234, POLR2I, SPECC1-DT, AL158151.2, RWDD2A, OXA1L, KRT87P, ACCS, ORC6, RNF214, PRO1804, CES4A, ENSG00000249494,
ANXA1, TMPRSS11F, CAMP, AFF4-DT, AGPAT4, MAPK6-DT, MAPKAP1, H4C2, LIMD2, SEPTIN7P1, LRP8, RLIM, DNAH6, PTGER4, H4C4, NEURL1-AS1, AC130343.2, AC040174.1, BUD23, LANCL3, SPEN, KCNJ18, RNU6-746P, ENSG00000272752, LOC100129344,
AP000640.1, TOR1B, ITPKA, CCDC137P2, CHMP1A, IQCF4P, COXFA4, TAOK3, USH1G, RPRD1B, MAPRE1, AC027801.4, HPS1, EPHA2, CSNK2A1, PAQR8, GAPVD1, SF3A2, BMP7, FLNC-AS1, PLXND1, MIR6763, SCAI, BTBD19, ZNF264,
RN7SL198P, HCRTR1, GLO1, LOC105369515, ENSG00000279066, ZNF217, ALG9, RBP4, RRAS, YDJC, DSC2, KRTAP12-1, DDX3Y, NRXN1, ADGRE5, ENSG00000178458, ENSG00000213077, DTNBP1, PIGFP3, CHILL1, HLX, TBC1D15, SETD1B, STAM, PSMB10,
PCBP3, C22orf23, RDM1P5, NDUFB4, SRCAP-AS1, TAB3, U6, TLK2, KCTD11, ENSG00000250329, MRPL30, AWAT2, PSKH1, MACF1, OTOF, RNU6-1046P, GBA1LP, ENSG00000250061, ENSG00000266955, SLC25A6P6, HIKESHI, DLG4, LLGL2, OTUD7B, Z97653.1,
ENSG00000269054, PTK7, ENSG00000237747, BCL2L2, OSGEPL1, ATOSA, JADE2, AL357127.1, ZNF7, LINC01970, MNDA, TCEANC, NKILA, ABRAXAS1, TIAM1-AS1, RNU6-997P, LGR4-AS1, RNU6-297P, LOC124904478, ENSG00000279221, VANGL2, PTCH1, ENSG00000258653, KIZ, PCDHGA6,
SPMIP8, ENSG00000249333, CISD1, WNT2B, TMEM126A, NEXMIF, FHIP1A-DT, ENSG00000229539, POLN, ENSG00000240435, ERMP1, AC134775.1, LOC100421259, STON1, DNAJC25, MYO1C, GADL1, GLA, RNU7-200P, GTPBP6, CLPSL2, LOC124902280, PHF5A, MSS51, PTPRJ,
LCOR, ARL6IP5, TLR4, ANKRD20A11P, DEPDC1, ENSG00000279613, KTN1-AS1, GPR199P, ENSG00000111671, ENSG00000259717, ENSG00000258404, ENSG00000276141, ENSG00000225813, TRPM7, S100A14, GALNT18, ENSG00000177738, DIP2A, RXYLT1, ZDHHC7, AP000944.1, ENSG00000280205, INPP5D, RNU6-29P, ZNF213-AS1,
SEZ6L2, MIR4277, TCN1, RNU6-707P, SAMD3, MIR3928, ENSG00000252410, TIMM9, NLRP12, HP1BP3, SNORA17A, TRAV36DV7, RALA, RASA3, ENSG00000251148, AC027018.1, ACBD4, SIL1, DBF4, ENSG00000268230, LOC107985640, AC010280.3, AC211433.2, ENSG00000267335, LIME1,
TAF6L, ARHGEF17, RPAP1, NACAD, SLC30A5, SNAPC3, ALDH4A1, BARX1, LAP3P2, LINC00605, EFL1, CEACAM21, LOC100129923, FAM86KP, FAM110A, AC006237.1, SEC24B, ENSG00000215158, AC026803.2, ZNF337-AS1, SIPA1L3, ENSG00000213857, ERFE, VAMP5, FBXL12,
RMC1, ZXDC, CXXC1P1, CHIC2, ZNF837, ANKRD13A, LEPR, RHD, MAGOH-DT, MIR4734, LRRC2, RNU6-502P, TMC8, SWSAP1, LOC124904701, ENSG00000233576, APAF1, BBS5, GDF15, FOXA3, SMPD4, ZNF45, METTL8, PPP4R3B-DT, RPL13P5,
ENSG00000264920, ENSG00000205488, MTND2P33, CASP8AP2, ENSG00000273796, HMGB1P31, PLOD2, LINC02817, PAK6-AS1, HAMP, TMEM91, EP300, SNORA21, TLCD3B, PPP1R15B, GUF1, ZNF598, CDHR5, JPT2, AC027279.2, MIR345, MPND, AP001269.4, POLRMTP1, LIG3,
TOR2A, TMPO-AS1, H2AC10P, TRIB1, WWC2, ENSG00000223749, ENSG00000257135, NDUFAF6, LDB3, FHL3, ENSG00000223635, AC068418.1, TP73, AC013553.3, ENSG00000244627, CLTCL1, CR2, VPS52, USP51, CSAD, CFB, ENSG00000282988, VTRNA2-1, RPL31P46, EIF3D,
FAM163B, STIMATE-MUSTN1, TMEM277P, ZNF385B, ZNF143, NFATC2IP, NCOA5, ENSG00000250914, SLC71A2, ZSCAN22, ENSG00000229498, DDX5, ENSG00000279243, TAF15, H4C13, CHP1, SLX4IP, CALCA, SNORD118, LARS1, ENSG00000264970, TMSB15B, TMEM59L, CEBPB, AL451070.1,
LOC105377134, HMGXB4, BMP1, IMP3P2, PLD2, RNY3P15, ATAD1, EXT1, SPATA13-AS1, RNU7-55P, AC012065.1, EIF2AK1, ENSG00000226553, BEX4, LINC01270, TTC14-DT, DPH2, CAPN1, AC092130.1, DROSHA, RDH5, RNU6-1137P, COG4, MGAT5B, KIAA1671,
LINC01285, FHIP2B, BX072579.2, PVR, SIPA1L1, GPALPP1, ZMYND10, CHD6, MKNK2, ST3GAL6, AQP8, GNB4, SKP1P4, HLA-DQA1, PTPRE, GHRHR, VAPA, MXI1, MICALL1, ITK, KCNG3, ALG13, ZNF408, ZNF419, AC005736.2,
POLR2L, MCM2, SLC67A2, SLC18B1, MAP3K15, ENSG00000231162, LOC124904668, APOL1, RNU6-1003P, ENSG00000229334, KIF11, ENSG00000265179, PFDN4, NUTM2A-AS1, ENSG00000249679, B3GNT8, CPLX2, RNU7-140P, PRMT3, TMSB4Y, GPAA1, DLG1-AS1, ATP5PD, AC147651.3, DNAJA2-DT,
MYL12-AS1, LOC102723971, UBE2D4, AGR2, C1orf87, DBNDD2, LMTK2, AC005479.1, RAB1B, FBXL19, KIAA0232, RNU6-604P, MT-TA, CCSAP, RAB28, ENSG00000226644, LINC02400, SEMA5B, PPM1A, FKRP, AL137009.1, RBMX, METTL1, PKIA, ARPP19,
E2F8, ATP13A3, PSMC2, LHFPL2, THPO, RPL4, ENSG00000280231, ENSG00000231196, DNAJC1, LBX2, CATIP, NNMT, MIR4520-1, SNAI3-AS1, GTPBP1, FCAR, FUT8, ENSG00000258665, RIMS1, MED4, CFDP1, INTS6L-AS1, GIMAP8, AASS, ZSWIM6,
ABO, IGLV3-12, PPP1R35, RASEF, NPPA-AS1, SEPTIN11, RPL32P13, RANGAP1, DIABLO, CCNO, COL16A1, VAMP2, QRFP, LINC02936, RPL19, KRTAP2-4, AC108002.1, DCP1A, ZNF354C, OR7A5, PHLDB2, TGIF2, MTARC1, RCN1, MS4A5,
NPBWR2, LINC00261, GATA5, ENSG00000269954, ENSG00000225975, ENSG00000280426, ENSG00000215477, BST1, FJX1, MAPK9, ENSG00000276675, AGAP11, ATP1A1, LMO4, ENSG00000234999, POU2F3-AS1, ENSG00000271849, MOGAT1, HLA-C, SPATS2L, RND3, SLC35D2, GDPD5, FANCB, RPRD2,
ANP32A, ENSG00000269749, AL360093.1, LOC105371240, ENSG00000233410, RANBP9, JAK3, AKR1E2, TREML2, PITPNM3, SLC23A2, GLIS2-AS1, MIR1244-3, ZNF606, DCUN1D5, ENSG00000204060, MAP6, ENSG00000248290, MTCO1P6, AL008721.2, CALCB, SLC16A6, DSTN, NPHP3, PROK2,
SELENOOLP, IFNGR2, NAP1L2, SLC24A1, THTPA, PIDD1, POLG-DT, AC004528.2, PSG8, AP002433.1, ENSG00000254692, NAA50, XKR7, RCAN2, SOCS3-DT, MIR6813, OTOA, POMP, GRXCR2, CCDC71L, POMT2, SCN8A, RNVU1-22, AL450468.2, SLC25A24,
ZNF22-AS1, ENSG00000279886, CAPZA1, ENSG00000274823, ESPNL, COX7A2, LACC1, SNRNP48, HGSNAT, RASGRP4, HLA-G, RTP4, LINC00308, ZNF517, CRISP3, PIAS1, ENSG00000273249, LOC124905013, THRAP3, C2CD3, ENSG00000270024, PML, ST3GAL4, PYROXD1, EBLN3P,
ENSG00000265028, MFAP3, HNRNPM, TP53INP2, PPIG, OSBPL11, AFP, MTTP, MTPN, ZFP41, SRXN1, ENSG00000175170, SFT2D2, PTX4, ENSG00000277227, SULT2B1, ENSG00000238286, HEATR5A-DT, DOK1, GLE1, AL450345.1, GRK6, HLA-DRB5, BYSL, AL355297.3,
MIR1225, ENSG00000223847, ILKAP, ZNF749, KPTN, CHCHD2, CCM2L, LINC02864, DOLK, RPS3, ENSG00000278218, LEPROTL1, INAFM1, AC011815.1, RTN4IP1, AC015871.4, ENSG00000224786, BEND5, ERBB3, MAP3K1, ENSG00000254601, IFT54, MIR4685, ARMCX2, VPS13B-DT,
AZI2, ENSG00000260209, AGPAT5, SGPP1, ENSG00000278013, TTC28-AS1, NDUFA10, CCL27, MARVELD1, HSPB9, ENSG00000163156, MIR4697HG, HJURP, AC118553.1, RNU6-615P, AL136301.1, LINC00654, DDX1, ENSG00000216663, ANGPTL4, ENSG00000270607, DPP4, FBLIM1, ZNF385D, USF1,
KCNH8, RPS26P45, ENSG00000244513, USP25, GFM1, BBS1, SNAI1, EIF4G2, EIF4A3, AKT1S1, COQ10B, CDC14B, ENSG00000205716, TXNRD1-AS1, PCDH10, AC135050.6, ENSG00000250071, LOC101927687, ENSG00000271418, IL10RB, TEKT4, ENSG00000253633, SELL, NUTM2B-AS1, ENSG00000232909,
TIPE1, LOC100130612, TRPS1, AC044802.2, EIF3J, STBD1, ENSG00000283512, ENSG00000251549, SLC24A3, APEX2, HAAO, ENSG00000280359, LOC101928389, OR5M11, MED28-DT, CD82, NEIL2, LOC391674, SLC35B4, ENSG00000278997, SCARNA20, CCDC6, RNU2-43P, SGF29, RAB17,
DHX37, LINC02226, TMCC2, C6orf120, SIGLEC1, ENSG00000267552, PHTF1, SHMT1, RSAD1, BCRP8, TRAIP, NEMP2-DT, NKRF, PIGM, RAET1K, PHF21A, PABPC4, ANKRD20A5P, HOXA10-AS, VIM-AS1, ENSG00000177418, LENEP, ENSG00000196242, RHPN2, AIRIM,
ENSG00000279602, LYZ, MRPL38, YIPF7, CAPN12, SNORA80C, ZNF23, SNF8, SLC22A5, UBALD1, ENSG00000280351, BRF2, PDXDC1, HIP1R, KIR3DX1, ENSG00000232788, LINC01816, TTLL9, INPPL1, AC009779.5, AC022523.1, MERTK, STRIP2, DEFA3, FOSL2,
RNU6-433P, LINC02273, NMD3, INKA1, TMIGD3, ZSWIM5, RBCK1, MKRN2, ACTR6, ACSL1, CACNA1E, NKX2-1, SDK1, ENSG00000232196, WDR81, AC092117.1, MPZL1, DCLRE1B, AC006511.4, LINC01095, AC004817.3, AC093249.2, EDF1, ENSG00000258959, CKM,
MIR514B, CDHR1, PCYT1A, FGF2, BNIP1, CLCN5, PKNOX2-DT, SNORA44, HMGB1P5, PPM1K-DT, ENSG00000259020, TRPC6P9, PTPMT1, BICD2, ZNF26, LINC02205, DHFR2, ENSG00000236153, IFNL4P1, RFWD3, ANXA11, NDRG2, PPP1R13B, RO60, LOC124900339,
THEM5, LOC100420803, BIRC2, VTRNA1-1, ANKRD53, ENSG00000261349, TNFRSF10B-AS1, ZNF181, MYCN, UBL3, KLHL7, RAC1, UPRT, WDR70, SNORD28B, EIF2S2, GMEB2, SGSM2, LINC00607, ZNF441, ZFHX3, MT-ND1, RNU6-1254P, LTB4R, HMG20A,
RNU6-1013P, RNU6-137P, TSNAX-DISC1, KRT8P20, STK25, LINC01339, DLL4, PRXL2A, AGK, AC010504.1, ENSG00000249237, UXT-AS1, AC073842.2, LOC101928844, RNA5SP335, CCNT1, KLF4, RNF187, SLC12A2, ZNF561-AS1, CDRT8, SLC29A2, TSPAN12, SNRPF, SNX3,
SURF1, ENSG00000267477, AC134772.1, TH2LCRR, ENSG00000231294, LINC01876, IWS1, AEBP1, RPS20P28, RPL23AP82, CHRNA7, NFATC4, AMOTL1, ENSG00000265342, ZNF81, PTH2R, ENSG00000231070, DPF3, ACOT8, ZNF22, ENSG00000249572, AC116913.1, RAB34, GRID2IP, MILR1,
PRRX1, AC004083.1, PLEKHH2, ENSG00000237074, ENSG00000283201, ENSG00000224222, SRRT, DKKL1, ZNF470-DT, DTX1, ENSG00000236658, ENSG00000259738, MSANTD1, GIMAP6, SHQ1, IDH3G, AC005616.1, FSIP2, AL513314.1, TGFBR3, DENND10, LANCL1, TNRC6B, SSX1, REEP6,
ENSG00000279161, EBF4, ENSG00000251235, ENSG00000280177, AC084398.2, SLC1A2-AS2, FRYL, AC069213.1, FCHSD2, LINC03102, AUTS2, ID1, ENSG00000228825, SRGAP2B, ENSG00000236200, PNISR, LINC01275, ASB5, MIR4669, ENSG00000164393, CIITA, CCDC150, AC010745.2, ENSG00000223475, AC010997.2,
RNU6-189P, PCDH8, ZSCAN31, LAX1, ENSG00000278822, RCN2, TM6SF1, TMEM154, FGFR3, SLC35F3, AP000936.1, LRRC17, CAMKK2, AC009320.1, ENSG00000214659, DISC1, KDM4C, ATIC, AP003973.2, SPHK1, ENSG00000225521, ARID1A, TCAM1P, ACAD11, GSDMD,
POPDC1-AS1, CCDC117, PPCS, AP000911.1, U62317.1, AF038458.2, DET1, AC100835.1, LINC02363, SNHG25, SERPINH1, CFP, CD80, FBXO30, EHMT2, LCP2, HTR2C, DNAJC21, GAMT, SCIRT, AC025262.1, ENSG00000228322, ELK4, PRKAR1B-AS2, CFAP74,
SENCR, SCARB1, RNU5E-4P, AC027575.2, THEMIS2, RPL23AP5, MRPL47, ENSG00000279363, PMPCB, CTTNBP2NL, BMS1P4, EIF2B5, LSM11, ENSG00000227540, KCNIP3, MYPOP, PTGES2-DT, ENSG00000220635, GMNN, SORCS2, ENSG00000245385, ACSM1, KLF16, PM20D1, HEPN1,
MYO5A, EIF2B4, NR4A1, VPS37C, SPECC1, SCUBE1, ENSG00000253618, ENSG00000237054, ANKRD54, ZNF671, ARHGEF3, ENSG00000278819, RBP2, ENSG00000235020, ENSG00000271365, HDGF, NDUFB10, BHLHE40-AS1, SBF2-AS1, CCL4L2, DPEP2NB, ADAD2-AS1, AKIRIN2, RIPK2, CFL1P8,
MIR4470, PEPD, ERLN, AL031665.2, AC008456.1, HYCC1, GRAP2, TRIQK, UNC79, SPATS2, FAM114A2, RAD51AP2, MIR223HG, CLN6, ANTKMT, EFNB2, LRCH1, EIF4A2, NHLRC1, ANKS1B, CXorf65, ICE1, MIR5581, NKAPD1, COX7B,
AL121906.2, TNNT2, ENSG00000279431, MTERF4, ENSG00000251108, DENR, ARNT, POLQ, PPP1R14D, KRT18P15, CDKN2D, C1orf50, QSER1, LRIG3-DT, LRATD2, GCAT, DAP3, MIR1250, SLC4A1AP, CACNA1D, PAQR3, HSD17B8, RTEL1-TNFRSF6B, ENSG00000257336, LOC124906348,
ANGEL2, PRLH, TM9SF4, SLC25A15, MAPT-IT1, CAB39, ENSG00000273851, INSIG2, DLGAP4, DFFA, ENSG00000274605, RNU6-122P, ENSG00000256407, TCEAL9P1, RPL26, HBEGF, AC145285.3, MID2, TSPAN13, WDR35, ENSG00000260806, SLC25A51P4, GINM1, MRPS12, STX1B,
RPUSD1, RSAD2, ENSG00000253884, COA1, RNF181, S100A5, GPLD1, CDK5RAP2, SPAST, DLGAP1, SMIM10L2B, LINC01770, SIGLEC5, ENSG00000230886, NPRL3, AL035420.3, OPN4, FOXA2, COPS9, SULT1C2P2, PPA1, TMPPE, OTUB2, EGFLAM, ENSG00000233825,
COPS5, PHAX, RNF141, ENSG00000245526, AC112220.2, LOC115308161, RNU6-346P, ALDH1L1, ENSG00000228432, B4GAT1, GJA3, KLHDC1, DDX39B, CPLANE1, SUGT1P2, DDIT3, IL3, TOR1AIP1, NRIP1, RPLP1, MORF4L1, PRIMPOL, GRID1-AS2, ENSG00000149557, PLBD1,
TRAJ11, SSBP4, TEX55, BOC, SP6, ENSG00000237154, F2RL3, RIBC2, TXNL4B, PSMD4, LINC02218, ZNF426, DYNC2H1, SELENOW, DCAF16, FGF13, TMEM117, PSMD6, MIR136, TBL1XR1, KRT18, RNU7-196P, TBC1D12, ANKS6, STK35,
PYROXD2, WHR1, COX20, RNF157-AS1, SNORA63, PHF20, ENSG00000250762, PAPLN, LINC02033, MZT2A, VEZT, DCTN6-DT, LINC01742, MIR1911, AC125603.1, TMEM143, ENSG00000232528, VSIG10L, LOC105377489, LRRC37A6P, ENSG00000240875, DCPH1, AP002358.1, PLAA, MIR887,
PAQR9, SNORA3C, H2AC13, AC092567.1, ZNF705A, RGS9BP, DYNLT2B, ASAP3, PPP2R5A, MON1B, BATF, CALR3, ENSG00000227081, SPC25, SAR1A, PLXNB2, SERPINB1, ENSG00000255093, ENSG00000251196, RNF103, RNA5SP468, ZNF747, ZNF253, GADD45B, CCL5,
RELL1, ENSG00000268804, CLEC4E, UBE2R2, AL591926.5, RNU6-1306P, PPOX, ART5, ENSG00000279017, MIR3178, NRAV, LOC105375878, ARHGAP35, IPO4, AL390195.1, CHD1L, ENSG00000233703, AL157400.5, TAF5LP1, ENSG00000259788, ZDHHC8, CYP51A1-AS1, ABITRAM, SMS, ENSG00000228782,
RNU2-37P, CWF19L1, LZTS3, DPP6, GATAD1, NPC1L1, ENSG00000237863, EPHB4, XIRP1, RN7SKP250, PAWR, ENSG00000271002, ZC3H14, ADSL, POLR2M, ROBO3, LRRC43, ENSG00000272662, ECE1, EMC3, ZNF490, UBAP1, RNU6-1187P, GUCY2D, EWSR1,
ENSG00000250636, TIMD4, VAMP8, ZSCAN26, ENSG00000237004, ADPRS, CRIP1, GTF2E2, RPS2P36, RAD51, DBI, TRIML1, ECH1, POLM, RBBP5, QRICH1, PSMB7, ENO1, ENSG00000281325, ENSG00000266202, RNA5SP488, PFDN2, BRICD5, RNF11, NMBR,
BAP1, UBIAD1, REEP2, ETFBKMT, CTSS, MIR194-1, SLC7A11-AS1, VPS29, ENSG00000266824, HIF3A, AL590483.2, ECT2L, EP400, UBE4A, ENSG00000213703, DNAAF8, RIMOC1, FNDC1-AS1, TMEM132A, HUNK, ENSG00000278883, SCIMP, MMP13, CXADR, ENSG00000259160,
MYCL, RN7SKP113, MED9, LINC02236, RAB27A, ANKRD11, ZNF592, RAD21, ENSG00000275674, EXT2, STK38L, ENSG00000227014, TRMT5, ATP6V0D2, ENSG00000280225, ENSG00000283299, PICK1, ENSG00000235349, RPS15AP29, LOC107986277, IRAG1-AS1, ENSG00000244239, SLC26A4, FLG-AS1, SORD,
ENSG00000226853, ALOX5AP, LYG2, LOC100419318, AL662791.1, PRUNE2, ZSCAN16, ENSG00000283355, PTPN13, EVI5, DIS3L2, TLCD4, DHRS12, MIR6790, ENSG00000251118, UTP11, XAB2, ASGR2, CYP2E1, ENSG00000251614, SAG, AC253536.3, ZC3H12D, TMEM35A, LINC01264,
TJAP1, C11orf65, GSTA3, PTPN4, KLKP1, GGA1, ENSG00000227593, RET, SCRN3, INTS6L, WWC3, RIN3, AC073957.1, ZDHHC15, IFT22, MIR2116, SNN, WDR75, ENSG00000277967, NDUFA13, MICAL1, ENSG00000250264, SLC44A4, ENSG00000240063, GALNT8,
RAB1A, POMT1, ERCC4, FBLN7, NCF4, HTR5BP, TAX1BP3, BRD10, FNDC1, ECHDC1, EXOC7, MIR6767, APEX1, SDF2L1, GMCL1, TXNDC15, TRIM56, ENSG00000231480, AL512274.1, LINC02268, AC006058.3, IQSEC1, AP005329.3, ENSG00000272894, LRRC37A16P,
ENSG00000260170, ENSG00000236409, DMBX1, C17orf67, AC100847.1, RPL36AP46, MBTPS1, FAM222A-AS1, CSTA, KCNAB2, TAF8, DPM2, ENSG00000275503, PELP1, AC125603.3, SNRPB2P1, TRAV8-3, ENSG00000283342, CENPX, CKAP4, CDKL5, TP53, C19orf38, BAX, GTPBP8,
PPP1R15A, ENSG00000254860, MIR6863, ENSG00000184012, B3GALNT1, COL1A1, WDR45, SNORA66, CELSR1, ANKRD39, KCNJ4, AMN1-AS1, SYDE2, CRTAC1, ARF1, AC016700.3, DCLRE1A, ENSG00000235494, PRUNE1, ENSG00000263809, MIR638, MRPL35P2, RPS18P5, PIP5K1A, KCNK12,
ASB16-AS1, ARL4C, ATG16L2, MIR22HG, MATN4, C1GALT1C1L, ENSG00000229241, ENSG00000259515, PHKG2, OAF, ENSG00000257252, RAB43, P3H4, ENSG00000255144, FKBP15, FST, ZNF736, ENSG00000263311, MIR1302-7, NUP155, AC114489.1, RBM48, TMEM161B, LOC101929657, TMEM237,
WDR62, SIGLEC6, AL162391.1, LUC7L2, ELK1, UHRF1, TOLLIP, ARGLU1, PRKCD, ENSG00000179277, SNX10-AS1, RAB10, NT5DC3, PABPC5-AS1, MIR6719, MTCO3P23, TNS4, PCLO, GLI4, COL4A1, KCNMA1, ENSG00000256372, PHB1, CAMKMT, HSPH1,
RPS10, AP001062.1, ARMC6, SON, CDYL-AS1, ENSG00000259013, ENSG00000228265, APTR, LINC01502, ENSG00000213028, METTL14-DT, FHIP1B, APOBEC3A, ENSG00000249206, PARD6G, CCDC107, LINC01304, TRBJ2-5, ENSG00000255949, SACS-AS1, AC139718.1, NPM1P50, ENSG00000228956, BEST3, INO80B-WBP1,
U47924.2, RUSC1, MRPL37, MLLT3, ENSG00000267188, CAPNS1, SPATA12, ITPRIP, NOM1, ENSG00000248155, ENPP2, NREP, TRIM8, ENSG00000260493, UBA3, AC026202.3, LPXN, AP001267.4, GRB10, MYLK, MARK1, AL592166.1, SLC35A2, SUGT1P3, LINC00886,
RPL17P41, KLHL36, KIAA1958, CNIH4, BLVRB, MARCKS, INHBE, AC013356.3, LINC01303, MRTFB, SLC6A3, XKR4-AS1, ENSG00000236056, TLE7, EPM2A-DT, RNU6-1300P, LINC00869, ENSG00000225673, MIR4258, PET100, PLXNA3, RC3H2, ENSG00000279262, ENSG00000273257, AL136984.1,
LINC00847, PHYH, TPP1, PYCR1, TAF10, AL139099.1, RNU1-108P, MS4A8, MYO9A, TMEM59, DDX24, HCG25, FH, SUSD5, GMNC, ENSG00000269473, TEPSIN, TAF3, DHX58, RNU7-182P, FXYD6, BMP8B, ZSCAN9, ENSG00000233751, IGLV9-49,
LOC124905134, ENSG00000279409, MIR1-1HG, SNX33, GFAP, TXNIP, FGF12-AS2, VPS37B, CSDC2, ZNF414, ENSG00000236519, MPI, AC123912.2, RNU6-1256P, CD300LF, TRPC6, TPTE2-AS1, GPX2, CNN2, TMEM132E-DT, AL445248.1, ZSWIM4, LINC00528, ENSG00000213536, KRT2,
LNCOC1, FER1L4, ENSG00000233672, PIK3CA, IL5, ENSG00000280277, CNOT7, KLK8, AC013356.2, POU6F2-AS1, UBE2Q2P7, ENSG00000279809, CEP55, GXYLT1, CHST12, HDAC9, MAP1B, PRKAG1, PPP1R27, KCNQ1DN, RAVER2, DHRS9, GSN, HNRNPUL2-BSCL2, MRPL20-AS1,
ENSG00000245281, SLC12A7, AL732437.1, ZFYVE19, TUBB7P, CDK11A, MRAS, POLR3F, SLC35A1, TRAJ4, CLSTN3, LMTK1, DIRC3, CAMSAP2, USP5, AHCYL2, SNHG20, RNASEL, MSH5, LOC124900217, TIMELESS, LINC02245, UBE2F-SCLY, ZNF75A, EIF4G3,
PIAS3, TNRC6C-AS1, HSPD1, CIMAP1C, AAK1, PPT1, ENSG00000213434, MIR4521, ENSG00000249189, SKA3, LCLAT1, RNU1-91P, GALNT9, MMS19, PGAP6, ENSG00000255899, AC027031.2, MTRF1, LOC124900291, NDUFB8, MDFIC, DLX2-DT, RUSF1-DT, PNMA8A, PSMD9,
ENSG00000248564, PPP2R2B, ENSG00000253794, ENSG00000258754, ZBTB34, LOC124900476, TSTD2, ENSG00000270705, CD4, ENSG00000234391, LOC100128059, HSD11B2, Z93930.2, AF213884.3, SP7, CORO1A, UMPS, SKIC3, TSPO2, MTX1LP, RASSF2, EN2, DTNB, CORO7-PAM16, PRR4,
LOC124906280, RNU6-800P, NFATC3, ENSG00000259404, MC3R, TIGD5, PLA2G4C, SF3A2P1, C16orf90, ATG3, LOC101928965, DLC1, MIR378F, RACK1, AL162412.1, SEZ6, PDZD11, AC144836.1, ARHGAP30, MACROD2, HMGN1P32, MSI2, INTS10, MKLN1, RAB3D,
DHCR7, NDUFB3, PTPRN, SDHAP4, LYN, Y_RNA, DDX3X, DEFB123, ENSG00000258256, S100P, NR2F1-AS1, ENSG00000179082, ZNF432, ENSG00000268729, SLC37A1, ENSG00000255508, CEP57, AC008403.3, OLA1, PSMG3, UNC80, ZFAND2A-DT, ENSG00000231569, ENSG00000228043, RN7SL68P,
PEX26, WEE2-AS1, ENSG00000151611, CFAP100-DT, MYCBP, ENSG00000256646, PTBP2, SPPL3, TMEM74, NCSTN, ERO1A, FOXL1, NHEJ1, ENSG00000266149, RDUR, XPO1, ENSG00000267059, ENSG00000262001, AP003392.4, AC243960.3, AC021736.1, MIS18A, PHTF2, NIPAL2, ZCCHC17,
DOHH, ENSG00000204860, MBLAC1, USP10, ENSG00000246982, MT1G, ZNF594-DT, WHAMM, AC022148.1, KIF23, CS, ENSG00000234426, MRPS31, ENSG00000266865, IPPK, PPEF1, MYADM, MAGEF1, MIR338, RBMXL3, PCGF1, ZFHX3-AS1, AK9, ENSG00000196114, RNF182,
LOC101927845, AC115099.1, FAM227A, ENSG00000255921, OXA1L-DT, CPNE9, AC002550.1, ENSG00000177822, BOLA3-DT, AC027644.3, ZBTB21, ST6GALNAC1, RAD9A, CA2, TUBB6P1, ST8SIA1, AK7, ENSG00000261514, AD000671.3, ENSG00000267990, ZNF512B, LINC00240, OR52S1P, SYCP3, WNT5A,
ACSS1, ABHD17C, RNU6-944P, ENSG00000232756, MIR93, HSPBP1, ENSG00000269014, CTSH, ENSG00000174930, RPL13AP27, MPP2, TWSG1, C17orf113, LOC100507053, FSTL1, TBC1D30, LXN, ZNF503, NCOA3, ATP5MJ, ARFIP2, ENSG00000267334, TEX14BP, CRYGN, ZC3HC1,
WDR72, RRAGB, HDIP1, LINC01098, SPRTN, SNORA58B, RN7SL296P, ZFP62, ZNF827, PDCL, CRYBB3, WDR4, ENSG00000242206, ENSG00000261029, TLE6, USP29, PLA2G4A, CLCF1, DNAH5-AS1, GNAI1, MT-TY, LINC01748, ENSG00000253535, LAMA2, FAH,
VTI1A, MTCL1, AC005779.2, ODF1, LINC02644, KRT223P, TNFAIP8, CTU2, TUBGCP4, PHYKPL, TMEM170A, SLC25A5, ENSG00000163602, CILK1, AL390816.2, CFAP65, DMRTA2, ENSG00000271547, CCDC8, ZNF410, ENSG00000234262, FAM91A1, CCNI2, LSS, LOC100129135,
ENSG00000254271, ENSG00000225807, WNT7B, RRM1, IGFBP2, SNORA74D, FKBPL, STK16, ENSG00000266304, TRPM5, NYAP2, BRSK1, NAIF1, FEZF2, NKD1, SIAE, NECTIN3, ENSG00000275372, AC022001.2, AC121338.1, CFAP95-DT, POLB, RPS5P3, CD44, AL590787.1,
PDPR2P, MOSPD3, KLHL21, IER3IP1, AP000769.2, ENSG00000256925, AC103591.3, RNF111, ENSG00000267241, CNPY4, HDAC4, SARS2, RIN2, PCDH7, EIF2AK3-DT, MACC1, FRS2, COQ8A, ATF7, CD8A, FAAH, LAPTM5, BBS10, ENSG00000271500, AL121823.1,
ITGA8, LAIR1, TNFRSF13C, AC073655.1, YWHAH, NDE1, ENSG00000267737, ENSG00000266473, ENKUR, CSE1L-DT, RPL35A, PRPS2, CCDC127, TPRG1L, ELL3, ENSG00000236848, HRH1, ENSG00000280247, MIR4271, AL020994.1, AC087885.1, RPL26P13, RAI1, EIF2B1, COL6A1,
PBX4, ECSIT, AFG2A, MNX1, UBE2K, RPL37P5, MTREX, HTRA1, ENSG00000259827, COPS4, CLIP4, C1QTNF2, ENSG00000253242, MIR124-2HG, POT1, SH3BP5L, UBALD2, GOPC, ID2, RNU6-490P, YEATS4, RF02164, LYSMD1, ENSG00000253817, ENSG00000225675,
ENSG00000272853, RGS20, PPP1R3B-AS1, RETREG2, ZNF223, ENSG00000237053, MMRN2, AASDH, RNU4-30P, GGH, PCMTD1, GALNS, PPM1F, MIR138-2, ENSG00000274397, VLDLR-AS1, SLC9A2, ACBD5, USP41P, TMEM138, DYNLL2, GAREM1, LINC02289, LINC00921, TNFSF13B,
MIR6720, AL592430.2, AC103925.1, SMIM36, SNX13, TACC3, PCDHB10, GJC3, LOC100505942, ENSG00000256632, ENSG00000272053, SLC12A5, UBE4B, TRIM16L, AC008871.1, AIG1P1, ENSG00000278872, PTMS, MTHFD1L, ALYREF, CASTOR1, AC104640.1, ENSG00000254893, SKP1, KCTD5,
ENSG00000167774, XPOTP1, REXO4, EMB, KAZN-AS1, LINC01104, DUSP19, TRNP1, CCDC191, TMEM161B-DT, ENSG00000242242, ENSG00000004866, MYO5B, SLC16A5, GTF2B, ARX, ENSG00000223741, COL9A2, RN7SL598P, SYCP2, DCSTAMP, TRAF2, SPRYD4, TMEM80, PIN1,
RSPH4A, ENSG00000255958, ENSG00000266604, TRIM16, EIF5, SRC, LOC124904048, ENSG00000266179, ENSG00000229754, PMM1, ENSG00000178734, SOX2-OT, CPA6, LGALS8, ENSG00000260340, LINC02356, XKR6, ARHGEF37, SLC14A1, MROH2B, POLL, BLOC1S6, RPL10, ESRP1, RPL21P137,
ZFAS1, MRPS6, LINC02623, ZC3H7A, CFAP210, ENSG00000273015, SLC25A23, SH3GLB1, ENSG00000242507, AC073530.1, ENSG00000259053, SMG1P1, FABP5, ANKFY1, ARHGAP31-AS1, HSD17B1-AS1, SV2B, ENGASE, PTGS2, DCUN1D1, COMMD10, AJUBA, LIAT1, AC025187.1, AC105137.2,
CIRBP-AS1, SRRM1, TCP1, AC087190.1, BBS2, KMT2C, ZBTB48, XRCC2, ENSG00000262099, ENSG00000236527, NUBP2, ENSG00000227946, AC009118.2, ENSG00000214826, AC009970.1, ENSG00000279901, AC139530.1, ZNHIT1, RPL7AP83, ENSG00000246596, OXLD1, TMEM86B, ENSG00000176700, RPS2P8, RBSN,
ENSG00000273472, ARMH1, AC145207.6, SMYD1, AUP1, CYP2W1, SUMO1, GALT, AIDA, ENSG00000273112, NCKAP1L, PADI1, LOC124900212, RNA5SP158, AC090791.1, ENSG00000259532, PPAN, INKA2-AS1, LRRC74B, NASP, AC010719.1, GPAT4, PLSCR4, SRGAP2, ACAT2,
GAS2, ENSG00000273432, FAM199X, AL158817.1, SLC12A1, STXBP2, SOCS3, SLC8B1, NFRKB, YBX1P7, MKS1, CSRNP1, SUCLG1, ENSG00000246323, TRAF7, TSPO, RNVU1-26, ENSG00000278513, GNAO1-DT, TUBG1P, TRIP10, SAV1, SLED1, ENSG00000228589, ENSG00000279396,
AC100871.2, ENSG00000254333, TMED4, SYT7, AL022322.1, ENSG00000262262, RPL7A, ELF1, AC008608.2, DHX33, ENSG00000257389, POTEH, ENSG00000197536, PRDM11, BACE1

Factor: NFE2 (nuclear factor, erythroid 2)
